# antifungal innate immune response

Organism: Sus scrofa
Source: Gene Ontology annotations
Aspect: biological process
Evidence codes: IBA biological aspect of ancestor; IEA electronic annotation

An defense response against a fungus mediated through an innate immune response. An innate immune response is mediated by germline encoded components that directly recognize components of potential pathogens.

Genes annotated directly (2):
- DEFB136 (defensin beta 136): involved in, IBA; IEA
- LOC110258710: involved in, IBA

Genes annotated directly: involved in, IEA (4):
- GAPDH (glyceraldehyde-3-phosphate dehydrogenase)
- CX3CR1 (C-X3-C motif chemokine receptor 1)
- RARRES2 (retinoic acid receptor responder 2)
- PLCG2 (phospholipase C gamma 2)

Identifier: GO:0061760
Parent terms: is a innate immune response; is a defense response to fungus
